Non-small cell lung cancer stage IIIA
Homo sapiens, DisGeNET, all sources

UMLS: C0278983
Class: Neoplastic Process

Score below 0.1, mostly text-mined (12):
KRAS BCL2 EGFR ERCC1 ERCC2 TP53 VEGFA VIM ABCG2 NES SMUG1 EML4
